chlamydia infections; inflammation; trachoma
Homo sapiens, Harmonizome dataset GAD Gene-Disease Associations

disease cluster belonging to disease group infection (Genetic Association Database)

Set type: disease
Association: gene-disease associations curated from genetic association studies
Measurement: genetic association by data aggregation from genome-wide association and other genetic association studies

Genes (33):
- LTA (lymphotoxin alpha)
- IL6 (interleukin 6)
- IL10 (interleukin 10)
- IL9 (interleukin 9)
- TCF7 (transcription factor 7)
- NOS2 (nitric oxide synthase 2)
- SCGB1A1 (secretoglobin family 1A member 1)
- C5 (complement C5)
- NOS3 (nitric oxide synthase 3)
- IL4 (interleukin 4)
- C3 (complement C3)
- SELP (selectin P)
- IL1A (interleukin 1 alpha)
- TNF (tumor necrosis factor)
- CCR5 (C-C motif chemokine receptor 5)
- CD14 (CD14 molecule)
- CXCL12 (C-X-C motif chemokine ligand 12)
- VDR (vitamin D receptor)
- IL4R (interleukin 4 receptor)
- CSF2 (colony stimulating factor 2)
- CCR2 (C-C motif chemokine receptor 2)
- ICAM1 (intercellular adhesion molecule 1)
- IL13 (interleukin 13)
- MS4A2 (membrane spanning 4-domains A2)
- LTC4S (leukotriene C4 synthase)
- IL5RA (interleukin 5 receptor subunit alpha)
- CCL11 (C-C motif chemokine ligand 11)
- CCR3 (C-C motif chemokine receptor 3)
- CTLA4 (cytotoxic T-lymphocyte associated protein 4)
- TGFB1 (transforming growth factor beta 1)
- SELE (selectin E)
- IL1B (interleukin 1 beta)
- ADRB2 (adrenoceptor beta 2)
